Organism: Homo sapiens
Source: ChEA3 tissue library, adipose
Content: genes co-expressed with the factor in samples of this tissue

Co-expressed genes (300):
CCDC136, KIF3C, MFAP2, RAB34, PLIN3, PPIB, MAP4K4, PHETA2, ATP8B2, FAM180A, MMP14, STX1A, DBN1, SMAGP, FN1, PRKCA, PRR16, EVC2, HAGHL, FHL3, MEIS3, ADAMTSL1, OSBPL3, CLEC11A, KCTD17,
RAB23, CLIP2, FOXL1, MTCL1, MSANTD3-TMEFF1, CCDC74B, ELFN1, CCDC74A, NIBAN2, TSPAN5, CTB-50L17.10, NCS1, JAM3, MVP, RTN2, CHD3, BASP1, RPL29P19, FKBP7, TRNP1, MYOF, SSX2IP, RIN1, TPM4, TPBG,
TRPV4, THOC6, RECK, GCNT1, EHD3, MTCL3, VAV2, CCDC102A, FOXO3B, VEPH1, FKBP10, IGF2BP2, TWSG1, PRKCSH, BEND6, FSCN1, COL7A1, DDOST, PCOLCE, IKBIP, PCDHGA11, OAT, COL6A3, ERCC2, NUDT11,
PCDHGA12, IFNWP19, WDR1, SNAI2, VASN, ZDHHC7, RTKN, EXT2, DCTN1, SUGCT, RARG, TMEM263, EPS8L2, RALGPS2, GPR161, SEC24D, COL6A2, PDIA5, CALU, ELOVL4, SNX8, TCEAL9, TMEM171, GPSM1, OLFML3,
HOMER3, KLHL17, LPAR1, SLC44A1, ECM1, ARSJ, SCRN1, RRBP1, WIPI1, AXL, ANPEP, BAG2, GPX8, FLNC, GALK1, PRKD1, ANKRD34A, DEPDC7, P3H3, CTHRC1, ULBP1, PDGFRA, PTTG1IP, SYNJ2, TRAM2,
LAYN, EMP3, BCL2L12, HEPH, C8orf88, LOXL1, IL36R, PCDHGC3, FAP, RCN3, RPS6KA2, ZSCAN20, GALNT5, GTF2F1, HS3ST3A1, IFNE, FMN2, SLC13A3, GARS1, PTX3, CPNE7, TGFB1I1, SLC35F2, CDH11, TGIF1,
RABEP2, SH3GL1, B3GLCT, MTHFD1L, ARMCX2, ALPK2, PSRC1, AK5, KCNK2, ZNF668, NAB2, SCN8A, SAP30, FAM114A1, FIP1L1, COL6A1, CKAP4, DRP2, KRABD3, AP1S1, PES1, KDELR2, MOXD1, QSOX1, IER5,
MMP2, PLXNA1, CAPN1, SPATC1L, POGLUT2, UBE2Z, PLEKHG4, CDK20, ANKRD13A, TSHZ3, LIMK1, TRAF7, TMEM240, NT5E, SNAPC4, KCTD5, LRRC8E, SEC31A, ADAM9, OXCT2P1, CPLANE2, ADM, DOK4, VDR, LOX,
BAX, PPP1R18, PLOD3, CD276, MRC2, TRIM28, POC1A, CANT1, TRAIP, RPL22L1, TSPAN17, ZNF282, CLDN11, SRPK1, LRRC42, TMEM200A, EVA1B, UTP25, P4HA2, ABL1, WASF1, SLC7A1, SYT11, MSANTD3, EMILIN1,
SPOCK1, TOP1MT, NFATC4, LSM14B, DCPS, METAP1, DKK1, ITGA5, RABAC1, MARCKS, CFAP20DC, SPON2, TLCD3A, ARHGEF19, VEGFC, PTK7, AHRR, GPRIN1, RAB11FIP5, KIAA1549L, HS6ST1, CRABP2, CERCAM, CHEK1, SLC2A10,
MB21D2, WNT5A, SLC17A9, MARVELD1, GFPT2, NT5DC2, MTHFD2, GLYATL2, CIP2A, DPP4, STT3A, UGDH, ERGIC1, MPG, PPP4C, RBBP8, CD99, ALDH18A1, COL3A1, MINAR1, PUSL1, CORO2B, S100A3, SEPTIN9, PRPF4,
TAX1BP3, CCIN, RCC1, PRMT1, SRC, FZD1, FBLN1, COLGALT1, POFUT2, SECTM1, SLC9D1, GMPPA, RELL2, NXN, TPST1, IFI27L2, ALDH1L2, EXO1, ATP6V1G2, RAI14, REXO2, RPS2, HDLBP, COPS8, PFKM

Transcription factor: PRDM8 (PR/SET domain 8)
